# ribosome (GO:0005840)

Organism: Caenorhabditis elegans
Source: WormEnrichr library Coexpression Predicted GO Cellular Component 2018
Set type: genes predicted for the term from their co-expression with genes already linked to it

Genes (200):
aars-1, abcf-3, alkb-1, alkb-8, arp-1, atad-3, bckd-1B, C16A3.5, C53H9.2, cct-3, cct-6, cct-7, cct-8, copa-1, coq-5, coq-8, cox-10, cox-15, cpr-5, cpr-8, cps-6, cra-1, cri-3, cyn-1, daf-31,
dap-3, dcaf-1, ddl-3, dhod-1, dis-3, dpf-4, drr-2, ech-5, eif-3.E, eif-3.H, elo-2, erfa-1, F46B6.6, F54D5.7, F55F8.3, fars-1, fbf-2, fce-1, fln-1, gas-1, gcn-1, gcst-1, gfm-1, gldc-1, gldi-1,
gmps-1, gop-1, haf-4, haf-6, haf-9, hpo-29, hsp-60, iars-2, ife-1, ivd-1, K02F3.12, K04C2.2, K05C4.5, kat-1, lars-2, let-716, lhgd-1, lon-3, lpd-5, mac-1, mars-1, moma-1, mpc-1, mppa-1, mppb-1,
mrpl-11, mrpl-15, mrpl-16, mrpl-19, mrpl-2, mrpl-21, mrpl-22, mrpl-28, mrpl-37, mrpl-38, mrpl-41, mrpl-45, mrpl-46, mrpl-47, mrpl-49, mrps-12, mrps-14, mrps-15, mrps-17, mrps-18B, mrps-2, mrps-22, mrps-25, mrps-31, mrps-35,
mrps-6, mrps-9, mtrf-1L, mtss-1, natb-1, ndab-1, nduf-9, ndus-8, nduv-2, nol-6, nsun-1, nsun-2, nuo-1, nuo-5, nuo-6, oxa-1, pas-7, pgm-2, ppgn-1, pph-5, prde-1, pro-3, puf-12, qars-1, R119.3,
rack-1, rbd-1, rbm-28, rha-2, rpl-10L, rpl-11.1, rpl-13, rpl-13A, rpl-14, rpl-15, rpl-17, rpl-19, rpl-21, rpl-22, rpl-23, rpl-24, rpl-26, rpl-27, rpl-27A, rpl-28, rpl-3, rpl-30, rpl-31, rpl-32, rpl-34,
rpl-35, rpl-36A, rpl-4, rpl-6, rpl-7, rpl-8, rpl-9, rplp-0, rpoa-1, rpoa-2, rps-10, rps-11, rps-14, rps-15, rps-15A, rps-16, rps-18, rps-19, rps-2, rps-20, rps-23, rps-27A, rps-3, rps-3A, rps-4,
rps-5, rps-7, rps-8, rps-9, rpsa-1, rrp-1, spg-7, taco-1, tag-151, tba-4, timm-17B.1, timm-23, toe-1, tsn-1, tufm-1, tufm-2, ubq-2, vars-1, Y37E3.17, Y45F10D.7, Y48G10A.1, Y53C12B.1, Y53G8AR.8, Y54E10A.11, Y54E2A.4
